# detection of mechanical stimulus

Organism: Homo sapiens
Source: Harmonizome dataset GO Biological Process Annotations 2015
Set type: biological process

The series of events by which a mechanical stimulus is received and converted into a molecular signal. (Gene Ontology, GO_0050982)

Genes (41):
ADGRV1, ASIC2, ASIC3, ATP2B2, CHRNA10, CHRNA9, COL11A1, CSRP3, DENND5A, DENND5B, FYN, GRIN2B, HPN, HTR2A, ITGA2, JUP, KCNA1, KCNK4, KIT, LHFPL5, LOXHD1, MKKS, NTRK1, PIEZO1, PIEZO2,
PKD1, PKD1L1, PKD2, PKD2L1, PKD2L2, PKDREJ, SERPINE2, SLC12A2, SOX2, STRC, TCAP, TMC1, TMC2, TNF, TRPA1, TTN

Link: http://amigo.geneontology.org/amigo/term/GO:0050982
